# regulation of intrinsic apoptotic signaling pathway by p53 class mediator

Organism: Mus musculus
Source: Gene Ontology annotations
Aspect: biological process
Evidence codes: IDA direct assay; IMP mutant phenotype

Any process that modulates the frequency, rate or extent of intrinsic apoptotic signaling pathway by p53 class mediator.

Genes annotated directly (2):
- Ankrd2 (ankyrin repeat domain 2): acts upstream of or within, IDA (occurs in myoblast; regulates intrinsic apoptotic signaling pathway by p53 class mediator) PMID:18302940; IMP (occurs in myoblast; regulates intrinsic apoptotic signaling pathway by p53 class mediator) PMID:18302940
- Trp53 (transformation related protein 53): acts upstream of or within, IMP PMID:17571083

Further genes annotated to more specific terms (36):
- Armc10 (armadillo repeat containing 10)
- Atad5 (ATPase family, AAA domain containing 5)
- Bcl2l12 (BCL2 like 12)
- Bdkrb2 (bradykinin receptor, beta 2)
- Cd44 (CD44 antigen)
- Cd74 (CD74 antigen (invariant polypeptide of major histocompatibility complex, class II antigen-associated))
- Cep63 (centrosomal protein 63)
- Ell3 (elongation factor RNA polymerase II-like 3)
- Hnrnpk (heterogeneous nuclear ribonucleoprotein K)
- Kdm1a (lysine (K)-specific demethylase 1A)
- Knl1 (kinetochore scaffold 1)
- Marchf7 (membrane associated ring-CH-type finger 7)
- Mdm2 (MDM2 proto-oncogene)
- Mdm4 (MDM4 regulator of p53)
- Mif (macrophage migration inhibitory factor (glycosylation-inhibiting factor))
- Msx1 (msh homeobox 1)
- Muc1 (mucin 1, transmembrane)
- Myc (Myc proto-oncogene, bHLH transcription factor)
- Pdcd5 (programmed cell death 5)
- Ppef1 (protein phosphatase with EF hand calcium-binding domain 1)
- Prkn (parkin RBR E3 ubiquitin protein ligase)
- Pttg1ip (pituitary tumor-transforming 1 interacting protein)
- Rpl26 (ribosomal protein L26)
- Rps7 (ribosomal protein S7)
- Rrm2b (ribonucleotide reductase M2 B (TP53 inducible))
- Rrn3 (RRN3 RNA polymerase I transcription factor homolog (yeast))
- Sh3glb1 (SH3-domain GRB2-like B1 (endophilin))
- Sirt1 (sirtuin 1)
- Steap3 (STEAP family member 3)
- Tifab (TRAF-interacting protein with forkhead-associated domain, family member B)
- Triap1 (TP53 regulated inhibitor of apoptosis 1)
- Trp53bp1 (transformation related protein 53 binding protein 1)
- Trp73 (transformation related protein 73)
- Ubb (ubiquitin B)
- Usp15 (ubiquitin specific peptidase 15)
- Zfp385a (zinc finger protein 385A)

Identifier: GO:1902253
Synonyms: regulation of intrinsic apoptotic signaling pathway by signal transduction by p53 class mediator
Parent terms: is a regulation of signal transduction by p53 class mediator; is a regulation of intrinsic apoptotic signaling pathway
Regulates: regulates intrinsic apoptotic signaling pathway by p53 class mediator
Child terms with annotated genes: regulation of intrinsic apoptotic signaling pathway in response to DNA damage by p53 class mediator (17); regulation of intrinsic apoptotic signaling pathway in response to osmotic stress by p53 class mediator (3); negative regulation of intrinsic apoptotic signaling pathway by p53 class mediator (23); positive regulation of intrinsic apoptotic signaling pathway by p53 class mediator (11)
